rRNA 3'-end processing
Arabidopsis thaliana, Gene Ontology annotations

Any process involved in forming the mature 3' end of an rRNA molecule.

Identifier: GO:0031125
Synonyms: rRNA 3' end processing
Parent terms: is a rRNA processing; is a RNA 3'-end processing
Child terms with annotated genes: endonucleolytic cleavage to generate mature 3'-end of SSU-rRNA from (SSU-rRNA, 5.8S rRNA, LSU-rRNA) (2); exonucleolytic trimming to generate mature 3'-end of 5.8S rRNA from tricistronic rRNA transcript (SSU-rRNA, 5.8S rRNA, LSU-rRNA) (8)
Aspect: biological process
Evidence codes: IBA biological aspect of ancestor; IMP mutant phenotype

Genes annotated directly (1):
- MTR4 (RNA helicase, ATP-dependent, SK12/DOB1 protein): acts upstream of or within, IMP PMID:21682783

Genes annotated directly: involved in, IBA (5):
SDN1 AT5G25800 AT3G50090 SDN3 SDN2

Further genes annotated to more specific terms (10):
RRP4, AT2G32415, AT3G53890, AT3G15140, AT1G54440, AT1G60080, AT5G35910, CER7, AT5G27700, RRP45a
